Organism: Homo sapiens
Source: miEAA, NPInter mature

microRNAs (8):
hsa-miR-15a-3p hsa-miR-15b-3p hsa-miR-16-1-3p hsa-miR-195-3p hsa-miR-424-3p hsa-miR-493-3p hsa-miR-497-3p hsa-miR-6838-5p

microRNA set: AL163636.6
